Gene set: PMC4388338-pone.0118931.s009.xlsx-DOWN - FC 08 K1 10 B Vs 09-Unnamed 4
Species: Homo sapiens
Database: Enrichr library Rummagene signatures
Study: PMC4388338
Set type: gene sets mined from supplementary tables of open-access papers
Resource: https://rummagene.com/

Labelled down (374):
AADACL3, ACBD4, ACOD1, ACSM2A, ACSM2B, ADAM21, ADAMTS17, ADARB2, ADGRG5, AK5, AKR1C1, AKR1C2, AKR1C3, AKR1C4, ALDH3A1, ALPG, ALPI, ALPP, ALX3, ANGPTL8, ANKFN1, ANKRD23, AQP12A, AQP12B, ARHGAP33,
ARHGEF38, ARID3C, BMP8A, BMP8B, BPIFC, BRINP1, C1QTNF1, C1RL, CACNA1C, CAMK2B, CARD9, CATIP, CATSPERE, CAV2, CCDC63, CCL18, CCL3, CCL3L1, CCL3L3, CCNG2, CELA3A, CELA3B, CFAP206, CFAP53, CFH,
CHN2, CLEC2D, CLEC6A, CNPY1, COPS9, CSN1S1, CSNK1G1, CT45A1, CT45A10, CT45A2, CT45A3, CT45A5, CT45A6, CT45A7, CT45A8, CT45A9, CTCFL, CYP7A1, CYTIP, DDC, DENND2C, DNAH10, DNAH2, DNAH6, DNAH9,
DNAJC14, EFHC2, EGFR, ELAPOR1, ENGASE, ERN1, ESR2, ETDA, ETDB, ETDC, FAM151B, FAM209A, FAM209B, FAM222B, FAM47A, FAM47B, FAM47C, FAM47DP, FBXO24, FCAMR, FCRL2, FEZF2, FMN2, FRG2, FRG2B,
FRG2C, GABRD, GALR2, GARIN1A, GCOM1, GFRA4, GHRH, GIPC2, GLYAT, GPR142, GPR149, GPR21, GPR45, GRIA3, GRIN1, GRIP2, GRXCR2, GSDMA, HAND1, HAO1, HEPACAM, HIGD2A, HIGD2B, HOGA1, HOXA4,
HOXB2, HOXB9, HOXC6, HTRA3, HYDIN, IGFL2, IGFL3, IGFL4, IGFN1, IL17A, IL38, IL7, ITIH2, KCNA6, KCNJ11, KCNQ1, KCNQ2, KCNQ4, KCTD13, KICS2, KIF12, KLHL6, KLRC1, KLRC4, KMT5C,
KREMEN1, KRT24, KRTAP3-3, KRTAP5-10, KRTAP5-2, KRTAP5-7, KRTAP9-2, KRTAP9-3, KRTAP9-4, KRTAP9-6, KRTAP9-7, KRTAP9-8, KRTAP9-9, LCE1B, LCE1C, LCE1E, LCE1F, LCE3A, LCE3B, LCE3C, LCE3D, LCE3E, LHX3, LIPI, LIPM,
LIPN, LRRC45, LRRC71, LRTOMT, LURAP1L, LYNX1, LYNX1-SLURP2, MAGEA10, MAGEA11, MAGEA3, MAGEA4, MAGEA6, MAGEA8, MAGEA9, MAGEA9B, MAGEC2, MGAT5B, MIEF2, MMD2, MPPED2, MRC1, MRGPRX2, MRGPRX3, MSS51, MUC6,
MYL4, MYZAP, NAT8, NAT8B, NHS, NIPAL2, NLRP6, NPC1L1, NPVF, NR5A2, NRSN1, NTN3, NTNG1, OCA2, ODAM, ODF4, OR10G4, OR10G8, OR10G9, OR11G2, OR1A1, OR1A2, OR1D2, OR1D4, OR1D5,
OR1N1, OR2B6, OR2H2, OR2W3, OR4A5, OR4A8, OR4D10, OR4F16, OR4F21, OR4F29, OR4F3, OR51A7, OR51G2, OR5AS1, OR5P2, OR9A2, PABPN1L, PALLD, PARP1, PCDH9, PCNX4, PDE1A, PFDN6, PFKL, PKP1,
PLA2G4F, PLD1, PLEKHD1, PLXNC1, POLR2M, PRICKLE4, PRR16, QRICH2, REM1, RETSAT, RFPL1, RFPL2, RFPL3, RFPL4A, RFPL4AL1, RP1L1, RTP2, RUNX2, SAMM50, SAMSN1, SASH1, SEC16B, SH2D1A, SHISA6, SIGLEC14,
SIGLEC5, SKOR2, SLC19A3, SLC26A9, SLC39A8, SLC45A1, SLC45A2, SLC5A9, SLCO1A2, SLF2, SMG7, SMIM45, SNTN, SOWAHB, SP9, SPDYE4, SPRR2A, SPRR2B, SPRR2D, SPRR2E, SPRR2F, SPRR2G, SPTBN4, SPX, SRD5A2,
STEAP4, STK17B, STRC, STRCP1, TAAR8, TAS1R3, TAS2R13, TAS2R4, TBX6, TCHH, TDRD6, TGM7, TINAG, TIRAP, TM4SF5, TMC8, TMEM100, TMEM204, TMEM231, TNF, TNFRSF1B, TOMT, TPH2, TREM1, TRHDE,
TRPM6, TRPV6, TSPO2, TSSK4, TUBAL3, TWIST2, TYRP1, UBE4B, UGT2B10, UGT2B11, UGT2B15, UGT2B17, UGT2B28, UGT2B4, UGT2B7, UMODL1, USP17L1, USP17L10, USP17L11, USP17L12, USP17L13, USP17L15, USP17L17, USP17L18, USP17L19,
USP17L2, USP17L20, USP17L21, USP17L22, USP17L24, USP17L25, USP17L26, USP17L27, USP17L28, USP17L29, USP17L3, USP17L30, USP17L4, USP17L5, USP17L6P, USP17L7, USP17L8, VN1R2, VN1R3, VPS52, WRAP53, ZNF25, ZNF582, ZNF646
